Anxiety, phobic and dissociative disorders
Homo sapiens, Enrichr library PheWeb 2019

Set type: genes mapped to variants associated with a trait
Resource: http://pheweb.sph.umich.edu/

Genes (25):
- ADGRD1 (adhesion G protein-coupled receptor D1)
- CFAP20 (cilia and flagella associated protein 20)
- CREG1 (cellular repressor of E1A stimulated genes 1)
- DCAF6 (DDB1 and CUL4 associated factor 6)
- DGKD (diacylglycerol kinase delta)
- DISP3 (dispatched RND transporter family member 3)
- EIF2AK4 (eukaryotic translation initiation factor 2 alpha kinase 4)
- FAM178B (family with sequence similarity 178 member B)
- FGF13 (fibroblast growth factor 13)
- HSD17B3 (hydroxysteroid 17-beta dehydrogenase 3)
- HTR5A (5-hydroxytryptamine receptor 5A)
- INCENP (inner centromere protein)
- LRP5 (LDL receptor related protein 5)
- LUZP2 (leucine zipper protein 2)
- NRG1 (neuregulin 1)
- PTPRM (protein tyrosine phosphatase receptor type M)
- QPCT (glutaminyl-peptide cyclotransferase)
- SCGB1D1 (secretoglobin family 1D member 1)
- SEC14L3 (SEC14 like lipid binding 3)
- SIM1 (SIM bHLH transcription factor 1)
- SLC23A2 (solute carrier family 23 member 2)
- TTYH1 (tweety family member 1)
- VIP (vasoactive intestinal peptide)
- WDR20 (WD repeat domain 20)
- ZFTRAF1 (zinc finger TRAF-type and ring finger containing 1)
